single median maxillary incisor
Homo sapiens, Harmonizome dataset HPO Gene-Disease Associations

The presence of a single, median maxillary incisor, affecting both the primary maxillary incisor and the permanent maxillary incisor. (Human Phenotype Ontology, HP_0006315)

Link: http://compbio.charite.de/hpoweb/showterm?id=HP:0006315
Set type: phenotype
Association: gene-phenotype associations by mapping disease genes to disease phenotypes
Measurement: association by data aggregation

Genes (7):
- PTCH1 (patched 1)
- SIX3 (SIX homeobox 3)
- BCOR (BCL6 corepressor)
- ANKRD11 (ankyrin repeat domain 11)
- GLI2 (GLI family zinc finger 2)
- EVC (EvC ciliary complex subunit 1)
- SHH (sonic hedgehog signaling molecule)
